FAMILIAL ADENOMATOUS POLYPOSIS, ATTENUATED (disorder)
Homo sapiens, DisGeNET, all sources

UMLS: C2674616
Class: Disease or Syndrome

Score 0.1 to 0.3 (2):
- APC (APC regulator of Wnt signaling pathway)
- MUTYH (mutY DNA glycosylase)

Score below 0.1, mostly text-mined (8):
FAP NTHL1 PLA2G1B PLA2G2A PTGS2 YWHAZ AFAP1 PLB1
